regulation of insulin receptor signaling pathway
Rattus norvegicus, Gene Ontology annotations

Any process that modulates the frequency, rate or extent of insulin receptor signaling.

Identifier: GO:0046626
Synonyms: regulation of insulin receptor signalling pathway
Parent terms: is a regulation of signal transduction
Regulates: regulates insulin receptor signaling pathway
Child terms with annotated genes: negative regulation of insulin receptor signaling pathway (54); positive regulation of insulin receptor signaling pathway (30)
Aspect: biological process
Evidence codes: IEA electronic annotation; IMP mutant phenotype; ISO sequence orthology; ISS sequence or structural similarity

Genes annotated directly (7):
- Rarres2 (retinoic acid receptor responder 2): involved in, IEA; ISO
- Mir494 (microRNA 494): acts upstream of or within, ISO
- Rbm4 (RNA binding motif protein 4): acts upstream of or within, ISO
- Ptpn1 (protein tyrosine phosphatase, non-receptor type 1): involved in, IMP PMID:12941932
- Mzb1 (marginal zone B and B1 cell-specific protein): involved in, ISS; IEA; ISO
- Tsc2 (TSC complex subunit 2): acts upstream of or within, ISO
- Ffar3 (free fatty acid receptor 3): involved in, ISS; ISO

Genes annotated directly: involved in, ISO (6):
- Ogt (O-linked N-acetylglucosamine (GlcNAc) transferase)
- Sik2 (salt-inducible kinase 2)
- Vwa2 (von Willebrand factor A domain containing 2)
- Fut7 (fucosyltransferase 7)
- Sesn3 (sestrin 3)
- Nucks1 (nuclear casein kinase and cyclin-dependent kinase substrate 1)

Further genes annotated to more specific terms (77):
- Prkcz (protein kinase C, zeta)
- Src (SRC proto-oncogene, non-receptor tyrosine kinase)
- Mstn (myostatin)
- Opa1 (OPA1, mitochondrial dynamin like GTPase)
- Enpp1 (ectonucleotide pyrophosphatase/phosphodiesterase 1)
- Kank1 (KN motif and ankyrin repeat domains 1)
- Ptprj (protein tyrosine phosphatase, receptor type, J)
- Socs1 (suppressor of cytokine signaling 1)
- Mir15b (microRNA 15b)
- Zbtb7b (zinc finger and BTB domain containing 7B)
- Inpp5k (inositol polyphosphate-5-phosphatase K)
- Ncoa5 (nuclear receptor coactivator 5)
- Irs1 (insulin receptor substrate 1)
- Tns2 (tensin 2)
- Grb14 (growth factor receptor bound protein 14)
- Ptprf (protein tyrosine phosphatase, receptor type, F)
- Erfe (erythroferrone)
- Mir143 (microRNA 143)
- Pid1 (phosphotyrosine interaction domain containing 1)
- Slc27a4 (solute carrier family 27 member 4)
- Trib3 (tribbles pseudokinase 3)
- Serpina12 (serpin family A member 12)
- Pak1 (p21 (RAC1) activated kinase 1)
- Nr1h4 (nuclear receptor subfamily 1, group H, member 4)
- Nck1 (NCK adaptor protein 1)
- Gpr21 (G protein-coupled receptor 21)
- Sorbs1 (sorbin and SH3 domain containing 1)
- Lonp1 (lon peptidase 1, mitochondrial)
- Ptpn2 (protein tyrosine phosphatase, non-receptor type 2)
- Prkcb (protein kinase C, beta)
- Trim72 (tripartite motif containing 72)
- Pip4k2a (phosphatidylinositol-5-phosphate 4-kinase type 2 alpha)
- Gsk3b (glycogen synthase kinase 3 beta)
- Rps6kb1 (ribosomal protein S6 kinase B1)
- Gsk3a (glycogen synthase kinase 3 alpha)
- Rela (RELA proto-oncogene, NF-kB subunit)
- Lep (leptin)
- Ide (insulin degrading enzyme)
- Fbxw8 (F-box and WD repeat domain containing 8)
- Pip4k2c (phosphatidylinositol-5-phosphate 4-kinase type 2 gamma)
- Prkcd (protein kinase C, delta)
- Sorl1 (sortilin related receptor 1)
- Lmbrd1 (LMBR1 domain containing 1)
- Adipor1 (adiponectin receptor 1)
- Prkca (protein kinase C, alpha)
- Snx5 (sorting nexin 5)
- Igf2 (insulin-like growth factor 2)
- Ctsd (cathepsin D)
- Osbpl8 (oxysterol binding protein-like 8)
- Rps6kb2 (ribosomal protein S6 kinase B2)
- C1qtnf12 (C1q and TNF related 12)
- Ins2 (insulin 2)
- Prkaa1 (protein kinase AMP-activated catalytic subunit alpha 1)
- Agt (angiotensinogen)
- Marcks (myristoylated alanine rich protein kinase C substrate)
- Sirt1 (sirtuin 1)
- Il1b (interleukin 1 beta)
- Grb10 (growth factor receptor bound protein 10)
- Mir195 (microRNA 195)
- Mfn2 (mitofusin 2)
- Pip4k2b (phosphatidylinositol-5-phosphate 4-kinase type 2 beta)
- Ahsg (alpha-2-HS-glycoprotein)
- Rbx1 (ring-box 1)
- Ankrd26 (ankyrin repeat domain 26)
- Zfp592 (zinc finger protein 592)
- Nucleolin (nucleolin multifunctional protein)
- Ybx1 (Y box binding protein 1)
- Blvrb (biliverdin reductase B)
- Gkap1 (G kinase anchoring protein 1)
- Prkcq (protein kinase C, theta)
- Ucn2 (urocortin 2)
- Ptpn11 (protein tyrosine phosphatase, non-receptor type 11)
- Cul7 (cullin 7)
- Inppl1 (inositol polyphosphate phosphatase-like 1)
- Nucb2 (nucleobindin 2)
- Ptpre (protein tyrosine phosphatase, receptor type, E)
- Socs3 (suppressor of cytokine signaling 3)
